# protein dimerization activity

Organism: Candida albicans SC5314
Source: Gene Ontology annotations
Aspect: molecular function
Evidence codes: IEA electronic annotation

The formation of a protein dimer, a macromolecular structure consists of two noncovalently associated identical or nonidentical subunits.

Genes annotated directly: enables, IEA (17):
CAALFM_C405630WA, CBF1, CHS5, CPH2, HMS1, HOM2, INO4, MCM1, PHO4, RLM1, RPB11, RPC19, RPC40, RTG1, RTG3, TRY6, TYE7

Further genes annotated to more specific terms (44):
- TAF12L
- PEX6 (AAA family ATPase peroxin 6)
- HHF22 (histone)
- HHF1 (histone)
- SPT7 (SAGA histone acetyltransferase complex subunit)
- SPT3 (transcriptional regulator)
- TAF19 (Taf19p)
- KAR3 (Kar3p)
- MGE1 (Mge1p)
- PEX1 (AAA family ATPase peroxin 1)
- TBF1 (Tbf1p)
- USO5 (Uso5p)
- CAALFM_C303930WA (uncharacterized protein)
- GPD2 (Gpd2p)
- HHT1 (Hht1p)
- HTA1 (Hta1p)
- HAP31 (Hap31p)
- NCB2 (negative cofactor 2 transcription regulator complex subunit)
- CAALFM_C208840WA (RNA methylation protein)
- HTB1 (histone H2B)
- CAALFM_C104180WA (uncharacterized protein)
- CAALFM_C210680WA (uncharacterized protein)
- TIP20 (Tip20p)
- HTA3 (histone H2AZ)
- CAALFM_CR05960WA (uncharacterized protein)
- CAALFM_CR03460WA (uncharacterized protein)
- HAP5 (Hap5p)
- HFL2 (negative cofactor 2 transcription regulator complex subunit)
- CAALFM_C503830CA (chromatin modification protein)
- HHT2 (histone)
- CSU57
- HTA2 (histone H2A)
- TAF12
- HFL1 (DNA polymerase epsilon noncatalytic subunit)
- HHT21 (Hht21p)
- HAP3 (Hap3p)
- DPB4 (DNA polymerase epsilon noncatalytic subunit)
- TAF60 (Taf60p)
- CSE4 (centromeric DNA-binding histone H3-like protein)
- GPD1 (glycerol-3-phosphate dehydrogenase (NAD(+)))
- SCM3
- CAALFM_CR10180WA (uncharacterized protein)
- CAALFM_C112840WA (uncharacterized protein)
- CAALFM_C107810CA (uncharacterized protein)

Identifier: GO:0046983
Parent terms: is a protein binding
Child terms with annotated genes: protein homodimerization activity (6); protein heterodimerization activity (38)
